EVX2 (even-skipped homeobox 2)
Homo sapiens, ChEA3 tissue library, all tissues

Content: genes co-expressed with the factor in samples of this tissue

Co-expressed genes (300):
PRR30, RP11-404K5.2, PPP1R2C, GOLGA6L7, RP11-566K19.5, SPATA3, CAPZA3, PRM1, RP11-578F21.4, LELP1, CCDC54, RP11-104H15.12, TMCO5B, C20orf141, GOLGA6L10, TBC1D28, GARIN5B, RNF151, ACTL7B, SRRM5, GARIN6, FAM187B, OR7E156P, C10orf62, TNP1,
UBQLN3, TBATA, SMCP, H1-7, PRM2, DRICH1, TSSK6, OR2H1, HMGB4, GARIN3, CFAP144P1, SLC6A10P, RP11-457D20.2, C3orf22, RP11-613H2.1, SPZ1, TMEM191C, PRNT, SPANXN5, TXNDC2, PCSK4, TMEM31, TEX44, C10orf120, RP11-360D2.1,
SPATA31F1, PRM3, RP11-798K23.3, KIF2B, RP11-1379J22.7, GOLGA6L2, GARIN1B, DNAJB8, AC130709.1, GOLGA6L22, RP11-100G15.12, RNF148, CABS1, GTSF1L, C20orf173, UBL4B, GOLGA6L3P, ODF1, RP11-244K5.6, SPATA31F2P, TTLL8, BPIFA3, TSKS, CTB-134H23.2, RP11-727F15.14,
GTF2IP20, SPATA31D1, SPACA4, RNF133, ZDHHC19, TMEM191A, BOD1L2, CCDC185, ACSBG2, FAM209A, CTA-246H3.8, TCP11, CTC-441N14.4, SPATA31E1, EVX1, HOMER2P2, RP11-526D8.7, CCDC188, GOLGA6D, FSCB, IQCF4P, HLA-F, GOLGA8F, GOLGA6L6, PHF7,
TRIM42, TBC1D3F, HOMER2P1, SPATA31C2, GOLGA6L5P, NPIPB4, SPEM2, RP11-114H24.2, ADAM6, SPPL2C, TPPP2, PRSS37, MROH5, RTP5, RP11-974F13.5, TPD52L3, DNAJB7, TMCO2, CIMAP1D, OR7E101P, ACTRT2, RP11-1023L17.2, GOLGA6B, DUSP21, PGK2,
GOLGA2P6, RP11-486O13.5, NPIPB6, NSUN4, OR7E104P, SOFU1, SPEM1, FNDC8, TMPRSS4, SPATA31A3, RP11-384K6.6, LRTM3, SMKR1, GOLGA6C, SPATA31D5P, SPATA31A1, CALR3, FAM153A, ELOA2, ACTL7A, RP11-98J23.1, TSSK2, RNASEH1P2, RP11-483E23.2, SEPTIN4,
RP11-266L9.3, LMNTD2, NPIPB7, AC000095.12, TRIM17, RP11-15B24.3, CRISP2, H1-9P, OXCT2, CBY2, SPATA31C1, SPANXN1, LRRC37A6P, OR11K1P, NEFHP1, HSFY1P1, RP11-848G14.5, GARIN2, C21orf140, SPMAP1, FAM209B, TBC1D26, TBC1D3G, MS4A14, TMEM191B,
STPG3, SOX30, U51561.1, TEX38, GARIN1A, ACKR5, ASPDH, C16orf78, HSPA1L, TEKT5, NRARP, AXDND1, RP11-249L12.1, ETNK2, ZMYND15, TBC1D3P2, UBE2U, RP11-823P9.3, RP11-566K19.9, SPATA31D3, VN1R2, UBQLNL, SUMO1P1, MEX3B, HSFY2,
CCDC196, RP4-816N1.8, GTF2IP12, AKAP4, GOLGA8K, VCY, VCY1B, NT5DC4, TBC1D3B, LRRC37A3, TBC1D29P, TSSK3, ERICH2, TEX55, FAM238B, FBXO39, SPATA32, KRT33A, RP11-91K8.4, GARIN4, RP11-402G3.5, FAM186A, ZNF513, CCDC136, GOLGA6L17P,
CLPB, TBC1D3P1, ALLC, GOLGA8O, TSPAN16, EQTN, SPATA31A5, RP11-147L13.7, TEX56P, GIGYF2, DNAJC4, LRRC74A, FUNDC2P2, DDI1, MYH7B, CCDC63, RP11-24M17.5, GOLGA2P9, CCDC9, SPATC1, OR5E1P, C22orf31, RGS22, ANKRD53, AKAP1,
MS4A6E, TPT1P1, CTD-2501B8.1, CCDC187, HSFY1, MARCHF10, SPATA31A6, DBIL5P, FAM90A1, RP11-124L9.2, ZSWIM9, OLFM5P, FAM153B, CYLC2, AF131216.1, VCX3B, EIF4BP8, RP13-254B10.1, IRGC, LINC01347, HCN4, ANKRD30BP3, COX8C, SPMAP2, CH507-42P11.2,
DUSP15, ST6GALNAC2, CTAGE1, MROH2B, PRSS54, TBC1D3I, C22orf46P, CDK11A, GOLGA6A, RIMBP3, DCAF1, RP11-632K20.6, TP53TG5, GOLGA8T, FNDC11, RP11-726G1.1, TRMT5, LRRC52, ME2P1, CABYR, ISG20L2, RP11-403F21.4, OXCT2P1, AC005077.14, RP11-527L4.9
